GTEx eQTL 2025
Organism: Homo sapiens
Source: Harmonizome
Significance values for all gene-SNP pairs testing likelihood that SNP affects gene expression

chr17_47956739_T_C_b38: PRR15L
  SNP on Chromosome 17 (Genotype Tissue Expression, rs4793734)
chr11_66581032_C_T_b38: CCS
  SNP on Chromosome 11 (Genotype Tissue Expression, rs692892)
chr11_94478882_C_T_b38: MRE11
  SNP on Chromosome 11 (Genotype Tissue Expression, rs535801)
chr1_247511090_G_T_b38: OR2C3
  SNP on Chromosome 1 (Genotype Tissue Expression, rs6667471)
chr9_100059084_C_T_b38: STX17
  SNP on Chromosome 9 (Genotype Tissue Expression, rs7043057)
chr11_66906236_G_A_b38: PROC
  SNP on Chromosome 11 (Genotype Tissue Expression, rs77817940)
chr6_109241386_T_C_b38: CD164
  SNP on Chromosome 6 (Genotype Tissue Expression, rs9320278)
chr2_131479483_A_C_b38: TUBA3D
  SNP on Chromosome 2 (Genotype Tissue Expression, rs7423999)
chr5_74727815_T_C_b38: NSA2
  SNP on Chromosome 5 (Genotype Tissue Expression, rs72764643)
chr14_77228671_G_A_b38: TMEM63C
  SNP on Chromosome 14 (Genotype Tissue Expression, rs113939311)
chr11_18322275_C_G_b38: GTF2H1
  SNP on Chromosome 11 (Genotype Tissue Expression, rs3825025)
chr20_45775071_A_G_b38: WFDC10B, WFDC3
  SNP on Chromosome 20 (Genotype Tissue Expression, rs2064504)
chr12_40738270_C_G_b38: CNTN1
  SNP on Chromosome 12 (Genotype Tissue Expression, rs1584090)
chr1_230974667_T_C_b38: TTC13
  SNP on Chromosome 1 (Genotype Tissue Expression, rs7413309)
chr17_3653603_C_T_b38: CTNS
  SNP on Chromosome 17 (Genotype Tissue Expression, rs222783)
chr6_32647801_G_A_b38: HLA-DQB2
  SNP on Chromosome 6 (Genotype Tissue Expression, rs17612590)
chr20_62402141_T_G_b38: CABLES2
  SNP on Chromosome 20 (Genotype Tissue Expression, rs7271881)
chr8_97800335_A_G_b38: LAPTM4B
  SNP on Chromosome 8 (Genotype Tissue Expression, rs2449556)
chr2_241456171_T_G_b38: FARP2
  SNP on Chromosome 2 (Genotype Tissue Expression, rs6737246)
chr14_92106583_G_A_b38: ATXN3
  SNP on Chromosome 14 (Genotype Tissue Expression, rs3814834)
chr14_30599998_G_T_b38: SCFD1
  SNP on Chromosome 14 (Genotype Tissue Expression, rs448175)
chr12_130804562_C_G_b38: STX2
  SNP on Chromosome 12 (Genotype Tissue Expression, rs10773822)
chr6_32659398_A_C_b38: HLA-DQB2
  SNP on Chromosome 6 (Genotype Tissue Expression, rs9273405)
chr16_31247672_G_A_b38: PYDC1
  SNP on Chromosome 16 (Genotype Tissue Expression, rs1808430)
chrX_135436004_C_T_b38: SMIM10L2B
  SNP on Chromosome X (Genotype Tissue Expression, rs7884682)
chr10_28808361_G_C_b38: BAMBI
  SNP on Chromosome 10 (Genotype Tissue Expression, rs1775909)
chr22_42089667_T_C_b38: LOC107987479
  SNP on Chromosome 22 (Genotype Tissue Expression, rs2284087)
chr4_169305454_T_C_b38: SH3RF1
  SNP on Chromosome 4 (Genotype Tissue Expression, rs4692707)
chrX_13965662_A_T_b38: GEMIN8
  SNP on Chromosome X (Genotype Tissue Expression, rs11796933)
chr22_41708925_A_G_b38: MEI1
  SNP on Chromosome 22 (Genotype Tissue Expression, rs1988153)
